# Additional findings_Paediatric (part 1 of 4)

Organism: Homo sapiens
Source: PanelApp Australia gene panels (green: diagnostic grade; amber: borderline; red: low evidence)

This panel is for use by the Acute Care Genomics flagship, Additional Findings sub-study. It is based on the newborn screening list devised by the BabySeq project (PMID: 28079900): Category A genes have been annotated Green: high penetrance childhood onset disorders, definitive evidence for gene-disease association Category B genes have been annotated Amber: moderate penetrance/evidence, but actionable in childhood Category C genes have been annotated Red: limited gene-disease association. These genes are not analysed. The panel also incorporates the Paediatric Additional Findings Treatable and Untreatable panels developed by Melbourne Genomic Health Alliance for the BabyBeyond project (PMID: 31974413), and the panel used by the NC Nexus study (PMID:30851990).

Genes on the panel (1422):
- AAAS: green, (biallelic; Achalasia-addisonianism-alacrimia syndrome)
- AARS1: green, (monoallelic; Charcot-Marie-Tooth disease)
- AARS2: red, (biallelic; Leukoencephalopathy, and ovarian failure in females)
- ABAT: red, (biallelic; GABA-transaminase deficiency)
- ABCA12: green, (biallelic; Ichthyosis, congenital, autosomal recessive)
- ABCA3: green, (biallelic; Surfactant metabolism dysfunction, pulmonary, 3)
- ABCA4: green, (biallelic; Stargardt disease)
- ABCB11: green, (biallelic; Cholestasis, progressive familial intrahepatic 2)
- ABCB4: green, (biallelic; Cholestasis, progressive familial intrahepatic 3)
- ABCB7 (ATP binding cassette subfamily B member 7): red, (x-linked; Sideroblastic anaemia and ataxia)
- ABCC2: green, (biallelic; Dubin-Johnson syndrome, MIM# 237500) PMID:30344695 PMID:11477083
- ABCC6: green, (biallelic; Pseudoxanthoma elasticum)
- ABCC8: green, (biallelic; Hyperinsulinemic hypoglycemia, familial)
- ABCC9: red, (monoallelic; Atrial fibrillation, familial; Cardiomyopathy, dilated)
- ABCD1: green, (x-linked; Adrenoleukodystrophy)
- ABCD4: red, (biallelic; Methylmalonic aciduria and homocystinuria, cblJ type)
- ABCG5: green, (biallelic; Sitosterolemia)
- ACAD8: green, (biallelic; Isobutyryl-CoA dehydrogenase deficiency)
- ACAD9: green, (biallelic; ACAD9 deficiency)
- ACADL: red, (biallelic; Sudden infant death)
- ACADM: green, (biallelic; Medium chain acyl CoA dehydrogenase deficiency)
- ACADS: red, (biallelic; Acyl-CoA dehydrogenase, short-chain, deficiency of 201470)
- ACADSB: red, (biallelic; 2-Methylbutyryl-CoA dehydrogenase deficiency)
- ACADVL (acyl-CoA dehydrogenase very long chain): green, (biallelic; VLCAD deficiency)
- ACAT1: green, (biallelic; Alpha-methylacetoacetic aciduria)
- ACBD5: red, (monoallelic; Thrombocytopaenia)
- ACE: green, (biallelic; Renal tubular dysgenesis)
- ACO2: red, (biallelic; Cerebellar-retinal degeneration, infantile)
- ACOX1: green, (biallelic; Peroxisomal acyl-CoA oxidase deficiency)
- ACSF3: red, (biallelic; Combined malonic and methylmalonic aciduria) PMID:21841779 PMID:30740739
- ACTA1: red, (monoallelic; Nemaline myopathy; Congenital myopathy with fiber type disproportion)
- ACTA2 (actin alpha 2, smooth muscle): amber, (monoallelic; Aortic aneurysm, familial thoracic)
- ACTB: red, (monoallelic; Neutrophil dysfunction and recurrent infection; Baraitser-Winter syndrome)
- ACTC1: red, (monoallelic; Left ventricular noncompaction; Cardiomyopathy, familial hypertrophic)
- ACTG1: green, (monoallelic; Deafness, autosomal dominant; Baraitser-Winter syndrome)
- ACTG2: green, (monoallelic; Megacystis-microcolon-intestinal hypoperistalsis syndrome)
- ACTN1: green, (monoallelic; Macrothrombocytopenia)
- ACTN2: red, (monoallelic; Cardiomyopathy, familial hypertrophic; Cardiomyopathy, dilated)
- ACTN4: green, (monoallelic; Glomerulosclerosis, focal segmental, 1)
- ACVR1: green, (monoallelic; Fibrodysplasia ossificans progressiva)
- ACVR2B: red, (biallelic; Left-right axis malformation)
- ACVRL1: green, (monoallelic; Telangiectasia, hereditary hemorrhagic, type 2)
- ADA (adenosine deaminase): green, (biallelic; Severe combined immunodeficiency due to ADA deficiency)
- ADAM17: red, (biallelic; Neonatal inflammatory skin and bowel disease)
- ADAMTS13: green, (biallelic; Thrombotic thrombocytopenic purpura, familial)
- ADAMTS2: red, (biallelic; Ehlers-Danlos syndrome VIIc)
- ADAMTSL2: green, (biallelic; Geleophysic dysplasia 1)
- ADAR: green, (monoallelic; Dyschromatosis symmetrica hereditaria; Aicardi-Goutieres syndrome)
- ADGRG1: green, (biallelic; Polymicrogyria, bilateral frontoparietal)
- ADGRV1: green, (biallelic; Usher syndrome, type 2C)
- ADK: green, (biallelic; Hypermethioninemia due to adenosine kinase deficiency)
- AGA: green, (biallelic; Aspartylglucosaminuria)
- AGL: green, (biallelic; Glycogen storage disease IIIa)
- AGPS: red, (biallelic; Rhizomelic chondrodysplasia punctata, type 3)
- AGRN: green, (biallelic; Myasthenia, limb-girdle, familial)
- AGT: red, (biallelic; Renal tubular dysgenesis)
- AGTR1: red, (biallelic; Renal tubular dysgenesis)
- AGXT: green, (biallelic; Hyperoxaluria, primary, type 1)
- AHI1: green, (biallelic; Joubert syndrome-3)
- AHSP: red, (biallelic; Thalassaemia)
- AIFM1: green, (x-linked; Cowchock syndrome)
- AIP (AHR interacting HSP90 co-chaperone): amber, (monoallelic; Pituitary adenoma)
- AIRE: green, (biallelic; Autoimmune polyendocrinopathy syndrome , type I, with or without reversible metaphyseal dysplasia)
- AK1: red, (biallelic; Hemolytic anemia due to adenylate kinase deficiency)
- AKAP9: red, (monoallelic; Long QT syndrome)
- AKR1D1: green, (biallelic; Bile acid synthesis defect, congenital, 2)
- AKT2: red, (monoallelic; Severe insulin resistance and diabetes mellitus)
- AKT3: red, (monoallelic; Megalencephaly-polymicrogyria-polydactyly-hydrocephalus syndrome)
- ALAS2: green, (x-linked; Anemia, sideroblastic, X-linked)
- ALB: green, (biallelic; Analbuminemia)
- ALDH18A1: green, (biallelic; Cutis laxa, autosomal recessive, type IIIA)
- ALDH1A2: red, (monoallelic; Tetralogy of Fallot)
- ALDH3A2: green, (biallelic; Sjogren-Larsson syndrome)
- ALDH4A1: red, (biallelic; Hyperprolinemia, type II)
- ALDH5A1 (aldehyde dehydrogenase 5 family member A1): green, (biallelic; Succinic semialdehyde dehydrogenase deficiency)
- ALDH7A1: green, (biallelic; Epilepsy, pyridoxine-dependent, MIM#	266100)
- ALDOA: red, (biallelic; Aldolase A deficiency)
- ALDOB: green, (biallelic; Fructose intolerance)
- ALG1: green, (biallelic; Congenital disorder of glycosylation, type Ik)
- ALG11: red, (biallelic; Congenital disorder of glycosylation type 1P)
- ALG12 (ALG12 alpha-1,6-mannosyltransferase): green, (biallelic; Congenital disorder of glycosylation, type Ig)
- ALG2: red, (biallelic; Congenital disorder of glycosylation, type Ii)
- ALG3: green, (biallelic; Congenital disorder of glycosylation, type Id)
- ALG6: green, (biallelic; Congenital disorder of glycosylation, type Ic)
- ALG8: green, (biallelic; Congenital disorder of glycosylation, type Ih)
- ALG9: green, (biallelic; Congenital disorder of glycosylation, type Il, MIM#608776; Gillessen-Kaesbach-Nishimura syndrome, MIM# 263210) PMID:28932688 PMID:25966638
- ALMS1: green, (biallelic; Alstrom syndrome)
- ALOX12B: green, (biallelic; Ichthyosis, congenital, autosomal recessive)
- ALOXE3: green, (biallelic; Ichthyosis, congenital, autosomal recessive)
- ALPL (alkaline phosphatase, biomineralization associated): green, (biallelic; Hypophosphatasia)
- ALS2: green, (biallelic; Amyotrophic lateral sclerosis)
- ALX4: green, (monoallelic; Parietal foramina 2)
- AMACR: red, (biallelic; Alpha-methylacyl-CoA racemase deficiency; Bile acid synthesis defect, congenital, 4)
- AMELX: green, (x-linked; Amelogenesis imperfecta)
- AMN: green, (biallelic; Megaloblastic anemia-1, Norwegian type)
- AMPD1: red, (biallelic; Adenosine monophosphate deaminase deficiency)
- AMT: green, (biallelic; Hyperglycinaemia, non-ketotic)
- ANK1: green, (monoallelic; Spherocytosis)
- ANK2: green, (monoallelic; Complex neurodevelopmental disorder, MONDO:0100038)
- ANKH: green, (monoallelic; Craniometaphyseal dysplasia)
- ANKRD1: red, (monoallelic; Cardiomyopathy, hypertrophic; Cardiomyopathy, dilated)
- ANKRD26: green, (monoallelic; Thrombocytopenia 2)
- ANO10: green, (biallelic; Spinocerebellar ataxia, autosomal recessive 10)
- ANO5: red, (monoallelic; Gnathodiaphyseal dysplasia; Muscular dystrophy, limb-girdle, type 2L)
- ANTXR2: green, (biallelic; Hyaline fibromatosis syndrome)
- AP1S3: red, (monoallelic; Pustular psoriasis)
- AP3B1: green, (biallelic; Hermansky-Pudlak syndrome 2)
- AP4B1: green, (biallelic; Spastic paraplegia 47, autosomal recessive, MIM# 614066) PMID:21620353 PMID:22290197
- AP4E1: green, (biallelic; Spastic paraplegia 51, autosomal recessive, MIM# 613744) PMID:20972249 PMID:21620353
- AP4M1: green, (biallelic; Spastic paraplegia 50, autosomal recessive, MIM#	612936) PMID:19559397 PMID:21937992
- APC: green, (monoallelic; Adenomatous polyposis coli; Adenomatous polyposis coli, attenuated)
- APOB: green, (both monoallelic and biallelic; Hypercholesterolaemia, familial, 2, MIM# 144010; Hypobetalipoproteinaemia 615558)
- APOE: red, (biallelic; Sea-blue histiocyte disease)
- APP: red, (monoallelic; Alzheimer disease 1, familial)
- APRT: green, (biallelic; Adenine phosphoribosyltransferase deficiency, MIM#	614723)
- APTX: green, (biallelic; Ataxia, early-onset, with oculomotor apraxia and hypoalbuminemia)
- AR (androgen receptor): green, (x-linked; Androgen insensitivity, MIM# 300068)
- ARFGEF2 (ARF guanine nucleotide exchange factor 2): green, (biallelic; Periventricular heterotopia with microcephaly)
- ARG1: green, (biallelic; Arginase deficiency)
- ARHGAP31: red, (monoallelic; Syndromic cutis aplasia & limb anomalies)
- ARHGEF9: red, (x-linked; Hyperekplexia and epilepsy)
- ARID1A: red, (monoallelic; Coffin-Siris syndrome)
- ARID1B: green, (monoallelic; Coffin-Siris syndrome)
- ARL13B (ARF like GTPase 13B): red, (biallelic; Joubert syndrome)
- ARSA: green, (biallelic; Metachromatic leukodystrophy)
- ARSB: green, (biallelic; Mucopolysaccharidosis type VI (Maroteaux-Lamy))
- ARSL: red, (x-linked; Chondrodysplasia punctata, X-linked recessive)
- ARX: green, (x-linked; Lissencephaly, X-linked 2)
- ASCL1: red, (monoallelic; Congenital central hypoventilation)
- ASL: green, (biallelic; Argininosuccinic aciduria)
- ASNS: red, (biallelic; Microcephaly, intellectual disability, cerebral atrophy & intractable seizures)
- ASPA: green, (biallelic; Canavan disease)
- ASS1: green, (biallelic; Citrullinemia)
- ATIC: red, (biallelic; AICA-Ribosiduria)
- ATM: green, (biallelic; Ataxia-telangiectasia)
- ATN1: red, (monoallelic; Dentatorubral-pallidoluysian atrophy 1)
- ATP1A2: green, (monoallelic; Hemiplegic migraine)
- ATP1A3: red, (monoallelic; Rapid-onset dystonia-parkinsonism)
- ATP2A1: green, (biallelic; Brody myopathy)
- ATP2B2: green, (monoallelic; Deafness, childhood onset)
- ATP6AP2: red, (x-linked; X-linked recessive intellectual deficit - epilepsy)
- ATP6V0A2: green, (biallelic; Cutis laxa, autosomal recessive, type IIA)
- ATP6V1B1: green, (biallelic; Renal tubular acidosis & hearing loss)
- ATP7A: green, (x-linked; Menkes disease, MIM# 309400)
- ATP7B: green, (biallelic; Wilson disease)
- ATP8B1: green, (biallelic; Cholestasis, progressive familial intrahepatic 1)
- ATR: red, (biallelic; Seckel syndrome)
- ATRX: green, (x-linked; ATR-X-related syndrome MONDO:0016980)
- AUH: green, (biallelic; 3-methylglutaconic aciduria, type I)
- AVPR2: green, (x-linked; Diabetes insipidus, nephrogenic)
- AXL: red, (monoallelic; Hypogonadotropic hypogonadism)
- B3GAT3: red, (biallelic; Multiple joint dislocations, short stature, craniofacial dysmorphism, and congenital heart defects)
- B3GLCT: green, (biallelic; Peters-Plus syndrome)
- B4GALT1: red, (biallelic; CDG syndrome type IId)
- B9D2: red, (biallelic; Meckel syndrome)
- BAAT: green, (biallelic; Bile acid amidation defect)
- BAG3: red, (monoallelic; Myopathy, myofibrillar; Cardiomyopathy, dilated)
- BANF1: red, (biallelic; Progeroid syndrome)
- BARD1: red, (monoallelic; Tetralogy of Fallot)
- BBS1: green, (biallelic; Bardet-Biedl syndrome)
- BBS10: green, (biallelic; Bardet-Biedl syndrome)
- BBS12: green, (biallelic; Bardet-Biedl syndrome)
- BBS2: green, (biallelic; Bardet-Biedl syndrome)
- BBS4: green, (biallelic; Bardet-Biedl syndrome)
- BBS5: green, (biallelic; Bardet-Biedl syndrome)
- BBS7 (Bardet-Biedl syndrome 7): green, (biallelic; Bardet-Biedl syndrome)
- BBS9: green, (biallelic; Bardet-Biedl syndrome)
- BCHE: green, (biallelic; Butyrylcholinesterase deficiency, MIM#	617936)
- BCKDHA: green, (biallelic; Maple syrup urine disease)
- BCKDHB (branched chain keto acid dehydrogenase E1 subunit beta): green, (biallelic; Maple syrup urine disease)
- BCL9: red, (monoallelic; Congenital heart disease)
- BCS1L: green, (biallelic; Complex 3 deficiency)
- BDNF: red, (monoallelic; Central hypoventilation syndrome)
- BICD2: green, (monoallelic; Congenital spinal muscular atrophy)
- BIN1: green, (biallelic; Myopathy, centronuclear, autosomal recessive)
- BLM: green, (biallelic; Bloom syndrome)
- BLOC1S3: red, (biallelic; Hermansky-Pudlak syndrome 8)
- BLOC1S6: red, (biallelic; Hermansky-pudlak syndrome 9)
- BMPR1A (bone morphogenetic protein receptor type 1A): green, (monoallelic; Polyposis, juvenile intestinal, MIM# 174900)
- BMPR2: amber, (monoallelic; Pulmonary hypertension, familial primary)
- BNC2: red, (monoallelic; Total anomalous pulmonary venous return)
- BPGM: red, (biallelic; Erythrocytosis due to bisphosphoglycerate mutase deficiency)
- BRAF (B-Raf proto-oncogene, serine/threonine kinase): green, (monoallelic; Noonan syndrome 7, MIM# 613706; Cardiofaciocutaneous syndrome, MIM# 115150)
- BRCA1: red, (monoallelic; Breast-ovarian cancer, familial, 1)
- BRCA2: red, (monoallelic; Breast-ovarian cancer, familial, 2; Fanconi anemia, complementation group D1)
- BSCL2: green, (biallelic; Berardinelli-Seip lipodystrophy; Lipodystrophy, congenital generalized, type 2, MIM# 269700)
- BSND: green, (biallelic; Bartter syndrome with sensorineural deafness)
- BTD: green, (biallelic; Biotinidase deficiency)
- BTK (Bruton tyrosine kinase): green, (x-linked; Agammaglobulinemia, X-linked 1)
- C3: red, (biallelic; Haemolytic uraemic syndrome)
- CA2: green, (biallelic; Osteopetrosis, autosomal recessive 3, with renal tubular acidosis)
- CABP2: green, (biallelic; Deafness, autosomal recessive 93, MIM# 614899)
- CACNA1A: green, (monoallelic; Episodic ataxia, type 2)
- CACNA1C: amber, (monoallelic; Brugada syndrome)
- CACNA1D: red, (biallelic; Sinoatrial node dysfunction and deafness)
- CACNA1F: green, (x-linked; Night blindness, congenital stationary (complete), 1A, X-linked)
- CACNA1S: red, (monoallelic; Malignant hyperthermia)
- CACNA2D1: red, (monoallelic; Brugada syndrome)
- CACNB2: red, (monoallelic; Brugada syndrome)
- CAPN3: green, (biallelic; Muscular dystrophy, limb-girdle, type 2A)
- CARD11: green, (both monoallelic and biallelic; Immunodeficiency 11A, MIM#	615206) PMID:23561803 PMID:12818158
- CARS2: red, (biallelic; Epileptic encephalopathy)
- CASK: green, (x-linked; Mental retardation and microcephaly with pontine and cerebellar hypoplasia)
- CASP10: red, (monoallelic; Autoimmune lymphoproliferative syndrome II)
- CASQ2: green, (biallelic; Ventricular tachycardia, catecholaminergic polymorphic)
- CAV3: green, (monoallelic; Muscular dystrophy, limb-girdle, type IC; Caveolinopathy)
- CAVIN1: green, (biallelic; Lipodystrophy, congenital generalized, type 4)
- CAVIN4: red, (monoallelic; Cardiomyopathy, dilated)
- CBL: green, (monoallelic; Noonan syndrome-like disorder with or without juvenile meylomonocytic leukemia)
- CBLIF: green, (biallelic; Intrinsic factor deficiency # 261000)
- CBS: green, (biallelic; Homocystinuria, B6-responsive and nonresponsive types)
- CC2D2A: green, (biallelic; Joubert syndrome)
- CCDC39: green, (biallelic; Primary ciliary dyskinesia)
- CCDC40: green, (biallelic; Primary ciliary dyskinesia)
- CCDC50: red, (monoallelic; Deafness, autosomal dominant 44 , MIM# 607453) PMID:17503326 PMID:27911912
- CCDC78: red, (monoallelic; Congenital myopathy with prominent internal nuclei and atypical cores)
- CCDC88C (coiled-coil and HOOK domain protein 88C): red, (biallelic; Hydrocephalus)
- CCNQ (cyclin Q): green, (x-linked; Syndactyly - telecanthus - anogenital and renal malformations)
- CD2AP: red, (biallelic; Glomerulosclerosis, focal segmental, 3)
- CD36: red, (biallelic; Platelet glycoprotein IV deficiency)
- CD3D: green, (biallelic; Immunodeficiency 19, MIM#	615617)
- CD40LG (CD40 ligand): green, (x-linked; Immunodeficiency, X-linked, with hyper-IgM)
- CD46: red, (biallelic; Haemolytic uraemic syndrome)
- CD96: red, (biallelic; C syndrome)
- CDAN1: green, (biallelic; Anemia, congenital dyserythropoietic, type I)
- CDC14A: green, (biallelic; Deafness, autosomal recessive 32, with or without immotile sperm, MIM# 608653)
- CDH1: red, (monoallelic; Orofacial clefts; Gastric cancer)
- CDH23: green, (biallelic; Usher syndrome, type 1D; Deafness, autosomal recessive)
- CDK5RAP2: green, (biallelic; Microcephaly 3, primary, autosomal recessive, MIM# 604804; MONDO:0011488)
- CDKL5 (cyclin dependent kinase like 5): green, (x-linked; Epileptic encephalopathy, early infantile, 2)
- CDKN1C: green, (monoallelic; Beckwith-Wiedemann syndrome)
- CDKN2A: amber, (monoallelic; Melanoma)
- CDON: red, (monoallelic; Holoprosencephaly)
- CDSN: green, (monoallelic; Hypotrichosis)
- CDT1: green, (biallelic; Meier-Gorlin syndrome 4, MIM# 613804; MONDO:0013431) PMID:21358632 PMID:21358631
- CEACAM16: red, (monoallelic; Hearing loss, autosomal dominant)
- CEP152: green, (biallelic; Seckel syndrome)
- CEP290: green, (biallelic; Joubert syndrome)
- CEP41: red, (biallelic; Joubert syndrome)
- CEP78: green, (biallelic; Cone-rod dystrophy and hearing loss)
- CEP83: green, (biallelic; Nephronophthisis 18, MIM# 615862; MONDO:0014374) PMID:24882706 PMID:33938610
- CFB: red, (monoallelic; Haemolytic uraemic syndrome)
- CFC1: green, (monoallelic; Congenital heart defects)
- CFD (complement factor D): red, (biallelic; Complement factor D deficiency)
- CFH: red, (biallelic; Haemolytic uraemic syndrome)
- CFHR1: red, (biallelic; Haemolytic uraemic syndrome)
- CFHR3: red, (biallelic; Haemolytic uraemic syndrome)
- CFHR4: red, (unknown; Hemolytic-uremic syndrome, atypical, susceptibility to)
- CFHR5: red, (monoallelic; Haemolytic uraemic syndrome)
- CFI: red, (biallelic; Haemolytic uraemic syndrome)
- CFL2: green, (biallelic; Nemaline myopathy)
- CFP: green, (x-linked; Properdin deficiency, X-linked)
- CFTR: green, (biallelic; Cystic fibrosis)
- CHAT: green, (biallelic; Congenital myasthenic syndrome)
- CHD2: green, (monoallelic; Developmental delay, intellectual disability, epilepsy)
- CHD7: green, (monoallelic; CHARGE syndrome)
- CHEK2: red, (monoallelic; Breast cancer, susceptibility to)
- CHKB: green, (biallelic; Muscular dystrophy, congenital, megaconial type)
- CHM: green, (x-linked; Choroideremia)
- CHRM2: red, (monoallelic; Cardiomyopathy, dilated)
- CHRNA1 (cholinergic receptor nicotinic alpha 1 subunit): green, (biallelic; Congenital myasthenic syndrome)
- CHRNA2: red, (monoallelic; Epilepsy)
- CHRNB1: red, (biallelic; Congenital myasthenic syndrome)
- CHRND: green, (biallelic; Congenital myasthenic syndrome)
- CHRNE: green, (biallelic; Congenital myasthenic syndrome)
- CHRNG: green, (biallelic; Pterygium syndrome)
- CHST3: red, (biallelic; Larsen syndrome)
- CHSY1: red, (biallelic; Temtamy preaxial brachydactyly syndrome)
- CIB2: green, (biallelic; Deafness, autosomal recessive 48, MIM# 609439) PMID:23023331 PMID:23023331
- CISD2: red, (biallelic; Wolfram syndrome)
- CITED2: red, (monoallelic; Congenital heart defects)
- CLCN1 (chloride voltage-gated channel 1): red, (both monoallelic and biallelic; Myotonia congenita, dominant, MIM# 160800; Myotonia congenita, recessive, MIM# 255700)
- CLCN5: green, (x-linked; Dent disease)
- CLCN7: green, (biallelic; Osteopetrosis, autosomal recessive 4, MIM# 611490)
- CLDN1: red, (biallelic; Ichthyosis, leukocyte vacuoles, alopecia, and sclerosing cholangitis)
- CLDN14: green, (biallelic; Hearing loss, non-syndromic, autosomal recessive)
- CLDN19: green, (biallelic; Hypomagnesemia 5, renal, with ocular involvement)
- CLMP: red, (biallelic; Congenital short-bowel syndrome)
- CLN3: green, (biallelic; Ceroid lipofuscinosis, neuronal, 3)
- CLN5: green, (biallelic; Ceroid lipofuscinosis, neuronal, 5)
- CLN6 (CLN6 transmembrane ER protein): green, (biallelic; Ceroid lipofuscinosis, neuronal, 6)
- CLN8: green, (biallelic; Ceroid lipofuscinosis, neuronal, 8)
- CLPP: green, (biallelic; Perrault syndrome 3, MIM# 614129) PMID:23541340 PMID:27087618
- CLRN1: green, (biallelic; Usher syndrome, type 3A)
- CNGB3: green, (biallelic; Achromatopsia-3)
- CNTNAP2: red, (unknown; Autism spectrum disorder)
- COCH: green, (both monoallelic and biallelic; Deafness, autosomal dominant 9, MIM# 601369; Deafness, autosomal recessive 110, MIM# 618094) PMID:16151338 PMID:28116169
- COG4: red, (biallelic; Congenital disorder of glycosylation, type IIj)
- COG5: green, (biallelic; Congenital disorder of glycosylation, type IIi) PMID:23228021 PMID:31572517
- COG7 (component of oligomeric golgi complex 7): red, (biallelic; Congenital disorder of glycosylation, type IIe)
- COL11A1: green, (monoallelic; Stickler syndrome)
- COL11A2: green, (monoallelic; Otospondylomegaepiphyseal dysplasia)
- COL17A1: green, (biallelic; Epidermolysis bullosa, junctional, non-Herlitz type)
- COL1A1: green, (monoallelic; Osteogenesis imperfecta, type I)
- COL1A2: green, (monoallelic; Osteogenesis imperfecta, type II)
- COL2A1 (collagen type II alpha 1 chain): green, (monoallelic; Stickler syndrome)
- COL3A1: green, (monoallelic; Ehlers-Danlos syndrome, type IV)
- COL4A3: green, (monoallelic; Alport syndrome)
- COL4A4: green, (biallelic; Alport syndrome)
- COL4A5: green, (x-linked; Alport syndrome)
- COL5A1: green, (monoallelic; Ehlers-Danlos syndrome, type I)
- COL5A2 (collagen type V alpha 2 chain): green, (monoallelic; Ehlers-Danlos syndrome)
- COL6A1: green, (biallelic; Ullrich congenital muscular dystrophy)
- COL6A2: green, (biallelic; Ullrich congenital muscular dystrophy)
- COL6A3: green, (biallelic; Ullrich congenital muscular dystrophy)
- COL7A1 (collagen type VII alpha 1 chain): green, (monoallelic; Epidermolysis bullosa dystrophica)
- COL9A1: green, (biallelic; Stickler syndrome, type IV, MIM#614134)
- COL9A2: green, (biallelic; Stickler syndrome, type V, MIM# 614284)
- COL9A3: green, (biallelic; Stickler syndrome)
- COLQ (collagen like tail subunit of asymmetric acetylcholinesterase): green, (biallelic; Congenital myasthenic syndrome)
- COQ2: red, (biallelic; Coenzyme Q10 deficiency, primary, 1)
- COQ6: red, (biallelic; Nephrotic syndrome with sensorineural deafness)
- COX4I2: red, (biallelic; Exocrine pancreatic insufficiency, dyserythropoietic anemia, and calvarial hyperostosis)
- CP: amber, (biallelic; Aceruloplasminaemia)
- CPAP: red, (biallelic; Primary microcephaly)
- CPOX: red, (monoallelic; Coproporphyria)
- CPS1: green, (biallelic; Carbamoylphosphate synthetase I deficiency)
- CPT1A: green, (biallelic; Carnitine palmitoyltransferase I deficiency)
- CPT2 (carnitine palmitoyltransferase 2): green, (biallelic; Carnitine palmitoyltransferase 2 deficiency)
- CPZ (carboxypeptidase Z): red, (monoallelic; Autism)
- CR2: red, (biallelic; Hypogammaglobulinaemia)
- CREBBP: green, (monoallelic; Rubinstein-Taybi syndrome)
- CRELD1: red, (monoallelic; Cardiac atrioventricular septal defect)
- CRLF1: green, (biallelic; Crisponi syndrome)
- CRPPA: green, (biallelic; Muscular dystrophy-dystroglycanopathy (congenital with brain and eye anomalies), type A, 7)
- CRTAP (cartilage associated protein): green, (biallelic; Osteogenesis imperfecta, type VII)
- CRYAB: amber, (monoallelic; Myofibrillar myopathy; Cardiomyopathy, dilated)
- CSF1R: red, (monoallelic; Leukoencephalopathy, diffuse hereditary, with spheroids)
- CSF2RA: green, (biallelic; Surfactant metabolism dysfunction, pulmonary, 4, MIM# 300770) PMID:20622029 PMID:25425184
- CSF2RB: red, (biallelic; Pulmonary alveolar proteinosis)
- CSRP3: red, (monoallelic; Cardiomyopathy, familial hypertrophic, 12; Cardiomyopathy, dilated, 1M)
- CSTA: red, (biallelic; Exfoliative ichthyosis)
- CSTB (cystatin B): green, (biallelic; Epilepsy, progressive myoclonic 1A)
- CTC1: green, (biallelic; Coats plus syndrome)
- CTDP1: red, (biallelic; Congenital cataracts - facial dysmorphism - neuropathy)
- CTF1: red, (unknown; Cardiomyopathy, dilated)
- CTNS: green, (biallelic; Cystinosis)
- CTSD: green, (biallelic; Ceroid lipofuscinosis, neuronal, 10)
- CTSK: green, (biallelic; Pycnodysostosis)
- CUBN: green, (biallelic; Megaloblastic anemia-1, Finnish type)
- CUL7: green, (biallelic; 3-M syndrome)
- CYBA: green, (biallelic; Chronic granulomatous disease)
- CYBB: green, (x-linked; Chronic granulomatous disease)
- CYCS: red, (monoallelic; Thrombocytopenia 4)
- CYP11A1: green, (biallelic; Adrenal insufficiency, congenital, with 46XY sex reversal, partial or complete)
- CYP11B1: green, (biallelic; Adrenal hyperplasia, congenital, due to 11-beta-hydroxylase deficiency)
- CYP21A2: green, (biallelic; Adrenal hyperplasia, congenital, due to 21-hydroxylase deficiency)

Parent terms: is a Screening
